# MAP2K1 human kinase ARCHS4 coexpression

Organism: Homo sapiens
Source: Enrichr library ARCHS4 Kinases Coexp
Set type: genes whose expression correlates most with the named gene across public RNA-seq samples
Resource: http://amp.pharm.mssm.edu/archs4

Genes (299):
AARS1, ABCA2, ABR, ADAM11, ADCY3, ADD1, AGAP2, AGAP3, AGPAT3, AK5, ANAPC2, ANKRD52, ANXA6, AP1B1, APH1A, APP, ARF3, ARHGDIA, ARHGEF11, ARHGEF2, ARHGEF25, ASPNAT, ATP13A2, ATP1A1, ATP1A3,
ATP2A2, ATP2B2, ATXN2L, ATXN7L3, BCL2L2, BLTP2, BRSK1, BTBD2, CADM3, CALM3, CAMK2A, CAMKK2, CAMTA2, CAPNS1, CARM1, CCAR2, CDC37, CDC42BPB, CENPB, CHMP4B, CHN1, CHTF8, CIC, CLPTM1, CLSTN1,
CLSTN3, CLUH, CMTR1, CNTNAP1, CPLX1, CPLX2, CPSF7, CTDNEP1, DAB2IP, DAZAP1, DCTN1, DDN, DGKZ, DHX38, DIAPH1, DLG4, DLST, DNAJB2, DNAJC5, DNASE1L1, DNM1, DVL1, DYNLL2, EEF2, EFR3A,
EIF3B, EIF4G1, EIF4H, ELK1, FAIM2, FAM163B, FAM168A, FAM168B, FBXL19, FBXO41, FLII, FUBP3, FURIN, FZR1, GABARAPL1, GABRA1, GABRD, GANAB, GAS7, GBF1, GCN1, GDI1, GIT1, GLYR1, GNB1,
GNB2, GRIN1, GRINA, GSK3A, HCN2, HDGF, HIRA, HK1, HNRNPL, HNRNPUL1, HNRNPUL2, HNRNPUL2-BSCL2, HTT, HYOU1, IDS, IGSF8, ILRUN, INCENP, INF2, INTS1, IPO7, IQSEC1, IQSEC2, IRAK1, ISY1-RAB43,
ITPK1, JPH3, KCNAB2, KCNC3, KCNJ4, KCNJ9, KCTD2, KDM5C, KHSRP, KIAA0513, KIF1C, KIFC2, KLC2, KLF13, KLF16, LAMP1, LASP1, LGI3, LMNB2, LSM14B, LYNX1, MADD, MAP2K2, MAP4, MAP7D1,
MAPK8IP3, MAPKAP1, MAPKAPK2, MEF2D, MFN2, MINK1, MOGS, MPRIP, MSN, MTCH1, MTPN, MTURN, MYO9B, NACC1, NACC2, NAPB, NCDN, NCS1, NELFB, NEURL4, NFE2L1, NFKB2, NGEF, NOMO1, NOMO2,
NOP9, NPTN, NPTX1, NRGN, NUCB1, OGDH, PABPC4, PACSIN1, PACSIN2, PBX2, PCBP1, PDE4A, PDXK, PDZD4, PFKP, PHYHIP, PI4KA, PICALM, PIP5K1C, PKM, PKN1, PLEKHM2, PNPLA6, POM121, PPARD,
PPFIA4, PPP1R12C, PPP1R9B, PPP2R2C, PPP3R1, PPP6R1, PPTC7, PRKACA, PRKAR1B, PRPF19, PRRC2A, PSMD3, PTBP1, PTPA, PTPN11, PTPN23, RAB35, RAB5B, RABL6, RAD23B, RAPGEF1, REXO1, RIMS3, RNF187, RPS6KA4,
SBF1, SCAF1, SCN1B, SDF4, SENP3, SEPTIN8, SEPTIN9, SF3A1, SF3B2, SH3BP5L, SIN3B, SIRPA, SKI, SLC12A5, SLC17A7, SLC25A22, SLC25A23, SLC6A17, SLC6A7, SLC8A2, SMG5, SMIM43, SNAP25, SNCB, SND1,
SNPH, SNRNP70, SPINDOC, SPRYD3, SPTAN1, SPTBN4, SREBF2, STK24, SUPT6H, SV2B, SYN1, SYN2, SZRD1, TAF15, TAOK2, TATDN2, TBC1D9B, TEF, TFE3, TIAM1, TLE5, TMEM250, TNIP1, TNPO2, TOLLIP,
TPPP, TRAF7, TRAPPC10, TRIM28, TUBB4A, U2AF2, UBE2M, UBE2Q1, UBE2Z, UBE3C, UBQLN1, UPF1, USF2, USP19, USP5, VARS1, VSNL1, WBP2, WDR1, XAB2, YKT6, YWHAH, ZC3H7B, ZDHHC5
